abnormality of monovalent inorganic cation homeostasis
Homo sapiens, Harmonizome dataset GWASdb SNP-Phenotype Associations

An abnormality of monovalent inorganic cation homeostasis. (Human Phenotype Ontology, HP_0010930)

Link: http://jjwanglab.org/gwasdb/gwasdb2/gwasdb2/go_trait/HP:0010930
Set type: phenotype
Association: gene-phenotype associations by manual GWAS curation
Measurement: genetic association by data aggregation from genome-wide association and other genetic association studies

Genes (51):
NFIB, SDCBP2, AK5, EML5, PKD1L1, NPAS2, COL23A1, GALNT18, LNX1, CHN2, GAB1, LARGE1, CYLD, COL28A1, FTO, ANO2, THSD7A, NTN1, ING3, CDIN1, MSI2, TMX4, BRSK2, MUCL3, PBX3,
TSPYL6, ZBTB16, MATN2, PLA2G4E, IMPA2, FIP1L1, PRKD1, CDH13, STARD13, ITGA1, SPACA3, AKAP13, DNAH9, PRKG2, BORCS8-MEF2B, SGSH, CCDC59, FRMD4B, GAPVD1, ADAM19, METTL25, SLC38A3, ATP1A4, SHB, KCNN3,
CSMD1
